Gene list: Serine protease inhibitor complex
Species: Homo sapiens
Database: Enrichr library Jensen COMPARTMENTS
Set type: proteins located in a subcellular compartment
Resource: http://compartments.jensenlab.org/

Genes (189):
TSPAN12, CDCP1, THBD, GZMM, RBM4B, SERPINB1, PRSS58, ALB, PCSK5, CTRL, CBLN3, PRSS21, PGAM1, CTSL, STC2, ITIH5, SERPIND1, KLK4, CDKN3, F10, C1orf56, C6, SERPINA3, KLK11, PLG,
NFKBIA, SERPINE2, HGFAC, COL25A1, CASP3, F2, ST14, RECK, ENDOU, CSTB, SERPINI2, SCARB1, RFC1, SERPINB9, TMPRSS7, SERPINA1, SLC36A2, SERPINB6, CTSS, KLK14, PPP1R26, TAAR6, PABPC4, SERPINE1, AMBP,
AGER, KLKB1, SERPINB13, RAB3IL1, F9, MASP2, SERPINH1, KLK5, TFPI, SERPINA6, ZBTB7B, PAG1, FAP, F2RL1, VLDLR, CKS2, ITIH3, TMEM79, ACER3, MYCN, TP53, CSTA, PRSS1, TFDP2, NFIX,
MAP4K2, ZIC4, PDCD10, SDS, TMPRSS11B, WIZ, HNF1A, SERPINA5, TMPRSS9, NDRG3, KLK2, CTNNBL1, LCP1, FADD, SLPI, FURIN, DNPH1, CMA1, SH3BGRL3, SERPINB4, PLAT, CELA3B, VTN, PRSS12, TIMP1,
SERPINB8, TACSTD2, PSTPIP2, SERPINA10, FNDC1, CTSB, SERPINA12, SUOX, TFPI2, KLK8, BCCIP, TNF, IFT43, CTRC, ZSCAN1, LY6H, NEUROG1, F3, SERPINB2, SSX2IP, PRSS27, KPNA5, CHGA, ZFYVE9, KRT6A,
PLAU, SERPINB12, SPINK1, SERP2, PRSS8, PROZ, ITIH2, SERPINB5, TMPRSS11E, SERPINF2, SERPING1, PZP, SDC1, SERPINB10, VTCN1, CDK5RAP1, KLK6, ELANE, HRNR, MMP9, SERPINC1, SERPINF1, KLK1, HSA-MIR-127-3P, SPINK5,
CASP8, NDRG1, CPA1, C1R, SERPINI1, SPI1, SPRR3, FGL2, GZMA, MMP2, ZG16, GZMB, TMPRSS2, SPINK7, SERPINB7, FPR2, SPINT1, KHDRBS3, PREP, COX5A, BOK, CASP1, C1S, SERPINB3, TEDDM1,
CTSG, FLG2, TMPRSS15, ITIH4, ECI1, SPINK13, ATF6, CLEC4E, IGDCC3, CUZD1, PCSK7, F7, SPINT2, RAC3
